Organism: Drosophila melanogaster
Source: FlyBase phenotype annotations (phenotypic class, or the anatomical structure affected)

Genes whose perturbation gives this phenotype (1):
- ham (hamlet): ham<1> (somatic clone) PMID:22197833

Phenotype: adult olfactory receptor neuron Or67c
Adult olfactory receptor neuron (ORN) that expresses Or67c (Benton et al., 2025). Its dendrite transduces signals from antennal basiconic sensillum ab7 and it responds to ethyl lactate and alcohols (Benton et al., 2025). Its axon innervates antennal lobe glomerulus VC4, bilaterally (Benton et al., 2025). It develops from an Nba precursor (Benton et al., 2025). There are around 11-14 of these cells on each side (Grabe et al., 2016; Benton et al., 2025).
Identifier: FBbt:00067027
Synonyms: adult ORN Or67c; odorant receptor neuron Or67c; ORN (Or67c); ORN ab7B; ORN_VC4
Parent terms: is a antennal olfactory receptor neuron of basiconic sensillum; is a bilateral antennal lobe receptor neuron
